GO term: MPP7-DLG1-LIN7 complex
Species: Xenopus laevis
Database: Gene Ontology annotations
Description: A heterotrimeric protein complex formed by the association of MMP7, DLG1 and either LIN7A or LIN7C; regulates the stability and localization of DLG1 to cell junctions.
Identifier: GO:0097025
Parent terms: is a plasma membrane protein complex; part of adherens junction
Aspect: cellular component
Evidence codes: IEA electronic annotation

Genes annotated directly (3):
- lin7b.L (lin-7 homolog C L homeolog): part of, IEA
- lin7c.L (lin-7 homolog C L homeolog): part of, IEA
- lin7c.2.L (lin-7 homolog C, gene 2 L homeolog): part of, IEA
